serine/threonine protein kinase complex
Macaca mulatta, Gene Ontology annotations

A protein complex which is capable of protein serine/threonine kinase activity.

Identifier: GO:1902554
Parent terms: is a protein kinase complex
Child terms with annotated genes: cyclin-dependent protein kinase holoenzyme complex (64); cAMP-dependent protein kinase complex (10); protein kinase CK2 complex (3); phosphorylase kinase complex (5); IkappaB kinase complex (7); protein kinase 5 complex (3); Dbf4-dependent protein kinase complex (3); carboxy-terminal domain protein kinase complex (18); activin receptor complex (6); transforming growth factor beta ligand-receptor complex (2); DNA-dependent protein kinase complex (5); PAR polarity complex (6); Atg1/ULK1 kinase complex (8); DAPK1-calmodulin complex (1)
Aspect: cellular component
Evidence codes: IBA biological aspect of ancestor; IEA electronic annotation

Genes annotated directly (2):
- STRADA (STE20 related adaptor alpha): part of, IBA; IEA
- STRADB (STE20 related adaptor beta): part of, IBA

Genes annotated directly: part of, IEA (16):
ACVR1B, ACVR1C, AMH, AMHR2, CAB39, IKBKB, MAP3K7, RAF1, SMG1, SMG8, SMG9, STK11, TAB1, TAB2, TAB3, TGFBR1

Further genes annotated to more specific terms (115):
CCNH, CCNI, PARD6B, CCNB2, CDK12, CDK14, PARD6G, PRKACG, MNAT1, CCNF, CSNK2A2, CDK5, CSNK2A1, PRKAR2A, AKAP14, RB1CC1, CCNL2, TGFBR2, CCNG2, CCNE1, MED13, ACVR2B, CCNJL, PRKG2, CCNI2,
GTF2H3, ULK1, ERC1, CCNY, CCNK, SNW1, CSNK2B, IKBKG, CKS1B, TBC1D5, CCND1, ERCC3, XRCC6, CCND3, CCNL1, CNPPD1, DAPK1, MED12, CCNB3, CCNG1, PYCARD, DBF4, CCNC, CDK17, RB1,
CDK6, CCNT1, PHKA1, CDC7, PHKG1, CDK19, ZBTB7A, SESN2, DBF4B, GTF2H5, SMCR8, CDKN2D, PRKAR1A, PRKX, IFIT5, CCNO, CDK4, TRIM40, CHUK, PHKB, CDK15, PRKACB, CDK5R2, PCNA, GTF2H4,
CDK5R1, CDKN1A, PARD3, CDK8, LOC701413, XRCC5, GTF2H2, CDK16, CDK11, PRKAR2B, PHKG2, F6ZX38, CCNA2, CKS2, CCNA1, UVRAG, CDK18, PRKAR1B, CCNQ, GTF2H1, ATG101, C9orf72, CCNB1, CDK3, CDK13,
ATG13, PRKCI, CDK9, CCNJ, CCNT2, ACVR1, PARD6A, PRKDC, KIAA1614, ERCC2, CCNE2, PRKACA, CDK7, CDK1, PHKA2
